Organism: Aspergillus nidulans FGSC A4
Source: Gene Ontology annotations
Aspect: cellular component
Evidence codes: IBA biological aspect of ancestor; IEA electronic annotation

Genes annotated directly (2):
- ANIA_05600: part of, IBA
- ANIA_08878: part of, IBA; IEA

GO term: dehydrodolichyl diphosphate synthase complex
A protein complex which is capable of dehydrodolichyl diphosphate synthase activity.
Identifier: GO:1904423
Parent terms: is a polyprenyl diphosphate synthase complex
